hindbrain
Sus scrofa, TISSUES (Jensen lab), experiments channel; confidence from 1 to 5

The posterior of the three primary divisions of the developing vertebrate brain or the corresponding part of the adult brain that includes the cerebellum, the medulla oblongata, and in mammals the pons and that controls autonomic functions and equilibrium.

Identifier: BTO:0000672
Parent terms: part of brain stem
Child terms with annotated genes: metencephalon (11661)
Aspect: BrendaTissueOBO
Further genes annotated only to more specific terms: 8543

Genes annotated directly: confidence 0, Array (1302):
DNAAF5, MST1, ADAMTSL1, BCL6B, UNC5A, TRIB1, ELAPOR1, TMEM158, DMRT1, KLHL14, NUDT1, SLC33A1, UPP1, CDH12, PPP1R3D, CNOT10, SEMA4A, SEC61B, SDC1, TMEM176A, PRRG2, CCDC188, SLC46A3, NELFA, DCAF10,
PLIN3, TMEM108, PPP2R5B, CDCP1, KATNB1, CTDP1, SYT3, ALG2, PLA2G3, DNAI3, SLC45A4, NOC4L, RHBDF2, NEURL1B, HPF1, GSTO1, PLAG1, SP7, UROD, NLE1, FN3K, BCS1L, LIN7B, FAM222B, PTCD2,
EPHB3, CFAP44, TAF3, QRFP, NEK10, RCCD1, C7orf50, NHLH2, STYXL1, NAA38, FRMD8, STC2, ENOX2, PIGZ, BEND4, NDUFA6, CLEC19A, SNX21, CFAP100, NSUN4, RDH5, GFER, MFSD2A, KCTD6, C19orf12,
SCN9A, SRPK3, AAMDC, PPM1M, MMP23, GLI4, PRSS53, RAB4B, PRKAA2, ARHGAP27, COMMD3, ADRA1A, TRMU, PHF10, CASZ1, KRTCAP3, TMEM163, PPM1G, PXYLP1, PTPA, TLR9, RUSC1, H2AC1, CCN5, ADAMTS15,
EMILIN2, URGCP, EFCAB12, DMRTB1, PPL, CACNG6, C2CD2, DRC11, SPR, SERTM1, SPINK4, KLF1, MROH6, IHH, SALL3, VMO1, EVI5L, STS-2, NKX3-1, MRM3, PLS1, TMEM131L, ZNF366, HAGH, PPP1R3G,
FAXDC2, VIT, PTPRO, RASL10A, ADPRS, KRT18, S100A14, GDPD2, PDZRN3, RAPGEFL1, ADAP2, VWF, LOC100624086, CXorf38, BICRA, CHCHD4, TMEM204, LMX1B, WFDC3, DEF6, HSD11B1L, PYCR2, WDR45, HMCES, TREX1,
METTL22, THAP9, SYNDIG1L, HCN4, CPLANE2, LACTB2, SYTL5, TLCD3B, IFT27, C8G, THAP7, MRPS25, FGF23, ATP5ME, ACVRL1, JAG1, RHOD, CDH16, PPARA, TNIP1, RGS12, MTG1, RASD1, CCNQ, RUBCNL,
CIDEB, WNT3, NTMT1, LOC100627167, NPTX2, CHADL, UNC45A, PCED1A, LYPLA2, DENND4B, LOC100520401, RNF138, GPC4, ADAM15, APTX, PLA2G6, MAD2L2, VPS16, NUP93, GPT, ATAD3A, FAM216A, PNPO, SPATA20, DNHD1,
NKX6-1, GON7, NR5A2, PRMT7, TRIM14, PEX2, DNTTIP1, KCP, UPK2, AQP3, SELL, PIM1, CLMB, CPNE4, OTOS, SEMA3G, SULF1, SLC12A9, RSPH14, ZNF276, TBXAS1, SLC7A1, DACT1, DHX8, FAM78A,
HNF1B, VSTM2L, F12, STK32A, RIPK4, DYRK2, FADS2, GNB1L, CPNE5, FAM81A, FAAH, GPR139, CRACR2A, GABRQ, KLC4, DBNL, TSTD1, FBXO31, MIR184, I3LFU3_PIG, N4BP2L2, CACNG5, ANKS6, ITIH4, DHX34,
KISS1, UNKL, SLC2A11, ZNHIT6, TAF8, AEN, VIPR1, C11orf1, NDUFS5, IPO4, ITIH2, GAA, PTH2, CALHM2, NEDD9, SLC13A5, ATG2A, FOXA2, MGAT5B, UTF1, PRR19, STK32C, ABCB6, MTRR, ARHGAP24,
BOK, VENTX, PDIA2, FKBP3, GLI1, PDE12, TULP3, ADRB1, GGACT, METRNL, CAMK1G, IRX3, TRNAU1AP, SLC60A2, FAM217B, EIPR1, NSUN2, GRIK4, ZNF541, ANKRD33B, HNF1A, SUGP2, GMPS, ALG12, TGFB1,
GLP1R, RRP9, MCRIP2, RPL27A, RAB37, MED4, NXT1, PFDN5, ASNS, LOC100152206, CORO1A, RIPK1, LDHD, ZFAND2A, C6H19orf18, WDR77, GCKR, PPP1R1A, CDC14A, LRRC43, ALPL, RPAP3, ISM2, WNT1, MAPT,
SLC5A2, MT1A, LOC100153093, BORCS5, AKR7A2, CHAC1, DMAP1, PSMG3, ANKRD60, STOML2, PECAM1, LHX4, POLR2J, C1orf53, ESAM, FHIP2B, DHRS13, PDIA5, SLC24A4, CYP2W1, DRC2, ADCY3, LITAF, KYAT1, A0A5G2RFA1_PIG,
MIPEP, FOXI2, ACAT1, ING1, MRPS7, WDR38, PXDC1, FOXRED2, LOC100625810, FRS3, NUDT5, EFNB3, CHMP6, BMPER, STK10, ATP6V1B1, PRND, CDH23, LIMD2, NFATC2, BHLHA9, MID2, NDOR1, PRDM15, PUS7,
MAGEL2, FBXO40, HDDC2, AQP11, SP9, LTBR, ACTR6, EBF4, TAFA1, PSMD6, CARS2, LOC100510975, SPACA9, ENOSF1, NMUR2, PLEKHG5, EVL, CD79B, SLC75A1, BOLA1, HBM, ELF4, FXN, KLHL21, SORCS3,
CDHR3, DCPH1, LAMA3, S100PBP, CAND2, VPS18, NFKBIE, EEF2K, CYTL1, ZEB1, FYB1, PTPRN, SNUPN, MED7, NKAP, IGFALS, PIN1, CCDC146, RCC1L, BFSP1, TUBGCP2, GJD4, TLNRD1, RRS1, LBP,
MYBPC2, HOXB6, RPL27, JAKMIP1, MIR378-1, FSCN2, PSMA5, PICK1, A0A5G2R6Z1_PIG, CHRD, IZUMO1, NDUFA1, PRKG2, SOD3, PTGES3, NR5A1, CELF6, SLC49A3, SLC36A4, PPP1R35, TRAF7, ATP4B, RABL6, SSRP1, SLC13A3,
SLC1A5, MYH7B, GRIP2, CDK11, ADGRG5, IKBKG, ZNF831, TMEM184A, KCTD10, CCDC137, FBXL18, NACAD, PENK, PCGF3, PIDD1, PTH1R, ERCC4, THYN1, P3H3, RHOF, CCAR2, FOXF2, CAMK1, PRSS36, FAM53C,
RPL38, GCC1, ILF3, LOC100620532, HCK, LAMC3, TREX2, TCF23, ARHGEF40, MINDY4, DYM, C9orf72, PLCG2, CFAP52, SMARCD3, AKIP1, POU2AF1, BTBD19, CNIH3, KTI12, FAH, MON1B, PLK2, STX12, GASK1A,
QPCTL, EFCAB6, CCDC177, C9orf116, HS3ST3A1, SOX21, ADORA2B, LOC100516084, ADCK2, STOML1, GOLGA2, NMRAL1, VGLL4, IL11RA, EEF1E1, TENT4A, AMER1, FAM3A, PPIH, EML3, MIR181C, PTGER3, FCSK, PCID2, OSTC,
HOXD3, CASR, APBA1, STK16, ENTR1, TIPE3, TIMM29, NANOS1, SYPL2, AKIRIN2, F1S975_PIG, DNAAF8, SHARPIN, TP53I13, SIK1, ANAPC10, CCDC107, MAST4, MAP9, LOC100519177, HSD3B1, TEAD3, RFXANK, SNED1, SPIRE2,
SLC4A8, PTPRT, SLC6A12, PLCB2, CD3D, IGDCC4, NME3, C1QL3, STARD10, MRPS17, MYCL, HRH1, GSS, SCUBE2, SNX24, PROK1, TRPM8, AS3MT, DIPK1C, TNNI1, CYBC1, IRGQ, PDZD11, ZNF213, C4H1orf52,
SUMO3, MCUR1, POLR1H, TRAPPC12, PHF1, SPAG5, MRPL13, ADHFE1, ST8SIA2, SELENOK, B4GALT2, NARF, RBM42, SLIT1, EEF2KMT, PARVG, CDC37L1, SCN4B, GPC3, UBE2O, FBLN1, DNAJB14, NCF4, B3GNT6, ZFTRAF1,
UBXN8, SLC12A7, ZNF830, VAV2, MFAP3, POFUT2, MEOX2, P2RX2, RMC1, SLC30A10, RNASEH1, RPS11, ADRA2A, S100A16, LRRC71, SYN3, B3GNT4, ARHGAP45, WDR49, NR2C2AP, COL26A1, SIM2, HTR2C, GPATCH4, PDP2,
SYT6, HPRT1, SHROOM2, RFC5, PRPF40B, ABCD2, RHCE, CA12, STARD13, KCNG2, RAB19, NCAPD2, TENM2, SPCS1, KCNG1, CFAP73, HTRA3, HTR1E, DUSP15, GTF3C1, LOC100516039, H2AW, ACTA1, WRNIP1, PIM2,
NOLC1, PLK3, TLE1, ERBB2, CHMP1A, VCF1, HPS5, MATN1, SLC25A20, YKT6, PPP2R3A, PPP5C, TCAP, WHRN, ITPR3, RPRML, NANS, LRFN2, NSMCE4A, MARVELD2, P2RX6, RPTOR, SCNN1A, LYN, ATG9B,
CCNE1, FHIP1B, NENF, PRSS23, RENBP, DLEC1, SMIM19, PPFIBP2, LOC100736569, MIB2, ODF2L, FRMPD2, KLHL1, RNF40, PIGQ, NEK6, MIR652, DCDC2, FOXL1, IFNAR2, LOC110256581, NEU1, MPLKIP, STX11, WDR37,
SLC45A2, CPNE6, SP6, GGT1, ZNF697, HES3, LCP2, PLPP6, WDR31, GRIN2B, USF2, TAX1BP3, SOWAHB, NKX2-8, AGBL5, WDR27, SIPA1L2, SPINT2, UCK1, GFRA4, UBE3A, PRF1, PIK3R4, ST6GALNAC5, TBC1D16,
TBC1D22A, TMEM177, CHD5, KIAA1958, CEBPA, NTF4, PRKAB1, ATF5, PKMYT1, PTPN18, NHSL3, AGTR1, PDCD7, CCDC191, LOC100155738, GFI1B, SNPH, ZNF655, TNXB, ABHD11, GATB, WBP2, MYO1G, GNA14, BCL11B,
CFAP70, PWP2, TOX, FDXR, SELENOS, ZNF217, JADE1, HLX, GRIA1, ATP10A, LSR, SYTL1, PLPP7, PTGR2, SFRP5, CABP7, SLC29A4, ABHD17C, PRPSAP1, FLAD1, PRR15, CD34, NAGPA, AP2S1, WWC2,
VPS26C, REG3G, MTHFD2, TCEAL1, MNX1, RBM38, TCF15, CSGALNACT1, POLR1D, HOXA3, ANKS3, ASS1, ESPNL, MEDAG, DENND2A, DRD2, KLHDC7A, PGAM5, ACOT8, PRKD2, TACO1, MRAP2, TRIM68, NXPH4, SIX2,
ANKFN1, SSU72, PNLIP, PRKCH, FAM181B, FLYWCH2, COMMD6, CAMKV, PAK1IP1, CEACAM16, B3GALNT1, SDR39U1, LSM11, MRM1, TRAF2, LOC100513259, E2F3, DDRGK1, VTI1B, NEK8, OGFOD3, MGAM2, CDKL2, HAUS7, MAIP1,
BCAS4, LRRIQ1, EMC8, HEATR6, GATA2, CPT2, MAGEH1, IGFBP4, SLC2A6, GATA5, TBC1D14, MTFP1, CIDEA, MAPKAPK2, DAZAP1, ROBO4, CHRNA7, ORAI1, CSF3, BCL11A, NELFB, B4GALNT2, ALDH1L1, TMA16, CHPF,
EMX2, SLC37A1, SLC27A4, XRCC6, TMEM132E, TRIM45, ASNSD1, MTX1, BLOC1S5, IMP3, LOC100520991, IRS4, HOXB4, WDR62, LY6H, RASL12, QPCT, PAQR7, TBC1D10B, BCCIP, THAP3, PXDN, RIMBP2, TMEM239, MYBBP1A,
COMTD1, POU6F2, FLOT2, SANBR, NAA30, SCAF1, SERAC1, SHISA2, ITGA9, TSEN34, PPID, BCAR3, SLC25A14, WNT9B, VSTM5, FOXA1, LOC100738739, ARL11, F1S1H9_PIG, TTC21A, ACYP1, FLYWCH1, TCHHL1, DLL4, ANAPC11,
CACNB1, ANKRD29, MME, SAE1, NOS2, CFAP157, LRATD1, PIBF1, CDPF1, CARD14, SERPINA5, UBE2J2, FXYD5, GMDS, SPRY4, DAGLB, MEPCE, PTGS1, ST6GALNAC4, CNPY2, MEIS2, IFFO1, GCAT, ZC3H12D, CDK15,
LOC100522551, SLC25A53, TUBGCP3, DUSP28, PTPN7, F1ST22_PIG, MAFK, AMN, HAND1, HOXB2, PRKDC, INHBA, FBP1, LRRK1, RHBDL1, RBM47, SGF29, NKX2-4, PLAAT3, LYPD4, SYT17, SLC5A6, CARHSP1, WIPF3, PRKRA,
REEP6, DCHS2, LOC641352, SLC9D1, ARSG, MRPS34, FGFR3, PRKCZ, ENGASE, TOMM40L, NEK3, SPAG8, RASSF1, RND1, SIGLEC15, SMUG1, MAGEF1, TOM1L1, F1RF63_PIG, IL10RA, RPL26L1, SLC39A6, WNT7A, HINT3, CCDC74B,
MACO1, CYP11A1, SLC38A10, FGD2, UBXN2A, NGFR, INS, LOC100155138, TIGAR, ACADS, MSX1, WIPI1, TOR4A, GALK1, SNAP29, ODAD4, PIGV, SSR4, NEK5, DYSF, SYT10, MRPL22, EPN3, LOC100517649, IL12A,
COX17, ZDHHC1, GRIP1, TCTN3, MRPL2, PCSK1, FUBP3, SLC35F6, GRM8, HSPBP1, FIGLA, PAX5, CHRDL2, CLSTN2, MIR99B, C8orf34, JMJD7, ZMAT4, HS6ST3, TBC1D1, KLHDC7B, TMEM44, ZNF250, MN1, PTPRU,
GLRA2, CD19, PEX14, GMPR, IFT54, PHKG2, TMEM150C, MRPL36, KIAA0754, MICALL2, ATOSB, ABHD10, SLC27A3, CYB5D2, EIF2D, PHTF1, MESP1, PITX3, A0A287BKK9_PIG, GARIN5A, SPACA4, CHAD, MYC, LRP2, NTHL1,
KIF17, VWA2, DPH1, NUDCD3, RPS27A, PKLR, TTC8, PSMG4, LAMTOR2, C1H15orf61, TRIM35, ASCL4, PPEF1, MPP2, BCOR, ABCC3, CRELD1, NUBP2, PLCH1, RAB29, FAM89A, ASL, PEF1, HEBP2, TRAF3IP2,
DDX56, RIBC2, FRZB, CDKN2AIP, SLFNL1, SFT2D3, HMX3, RRP12, C5orf15, SLC2A13, ISOC2, MAT2B, PRPF31, COMMD2, FCGBP, PAMR1, CD72, SPSB4, ADCK1, NADK2, RILP, RUNX1, VANGL1, SLC9A2, VDAC1,
ZBTB8B, KLHDC4, EDARADD, BUD23, LOC100153925, GLI2, MRPL28, GAREM2, UBOX5, BCAP29, ZC3HC1, NT5M, RPL3, KCTD11, CYP4A24, COL4A4, CHCHD5, NKX1-2, TRIM41, DAW1, BACC1, SPATA2L, AIMP2, MSI1, TMEM129,
MED10, NMUR1, TBKBP1, FAM20C, LOC100152878, PPP2R5D, ADGRA1, PFKM, CITED4, AK8, GIMAP6, CCL24, UBE2G2, DDX23, GLTPD2, CIITA, CCDC30, CLEC11A, CDC123, CRH, TAMALIN, KCNE4, PMS2, CCNB2, INO80C,
ACAP3, FNDC9, PDE7B, CFAP184, LEPROTL1, MIR152, OAZ2, NKIRAS2, FCAMR, HSPB9, INO80E, SH2D6, S100A10, PBX3, EIF2AK1, A0A5G2RNA6_PIG, NGB, ROPN1L, GSPT2, XRRA1, PRM2, FRMPD1, PTPN23, SNX20, INTS7,
ADRA1B, GGA2, SCNM1, LOC100520329, PIAS4, HSF1, SLC2A7, PPIL1, E2F6, BRINP3, RTRAF, SELENOO, C15orf39, GPR83, SSTR1, PARVB, KRT72, ADCY6, POP4, CBY2, KCND1, TMEM109, ARL3, IL4R, DOLPP1,
FECH, SCO2, SERPINI1, TCHP, THEMIS2, GPR68, ENTREP2, ALOX15B, SMAD3, INSYN1, CYP2J34, MRPS11, C2orf49, PEX13, ESRRB, KCNJ11, TRPC4, CCR10, CLIC5, SLC25A25, TXNL4A, MORN2, DPEP2, PRRC2B, RCAN3,
GALNT14, MLH3, TRABD, CDR2L, POLL, TOMM20L, FITM1, C1orf131, FAM170B, FCRLA, OTULIN, SLC1A7, IL21R, LETM1, TELO2, MIGA2, A1BG, CFB, MCRS1, BMERB1, SH2D4B, TARS1, RGR, VSTM2B, TIMM8B,
MAFF, CCDC33, TRIM65, RAI2, ABHD14A, ASB8, ADI1, METTL21A, SDSL, COL8A2, NUDT16, EFNB2, TCTN2, BOLA3, SCIMP, QRFPR, IFT43, PTRH2, SEMA4F, JPH2, TECPR2, FGD5, PTK2B, CLASRP, CHST12,
MCHR1, ZDHHC7, BAX, NCCRP1, LNX2, KBTBD11, GPAT3, AGTRAP, ALKBH4, THTPA, VMA22, CCDC9, CCDC22, MED25, PGAM2, MRPL10, PRSS16, PHF23, TGM2, GP2, PCSK4, TRAPPC14, EGLN2, DKK2, GPX2,
SCNN1D, ARHGDIB

Genes annotated directly: confidence 2, Array (377):
CLSTN1, ACOX1, NCS1, SCAMP3, EPAS1, PSAP, UBE2L3, SELENOF, GPX4, SERINC3, TMEM47, YWHAG, CYB5B, QDPR, ADCYAP1R1, KRTCAP2, CREBRF, LOC110258323, EPRS1, GPT2, OLIG1, ACLY, TTC9, MEGF9, A0A5G2QKX6_PIG,
SLC25A3, NUCKS1, HDHD2, DCTN4, SLC25A4, SULT4A1, ANKRD52, CPLX1, PAFAH1B1, EIF5, A0A5G2QCF0_PIG, DYNLL1, TMEM130, PTDSS1, PRRX2, PFKFB3, GLUL, GPR75, ARRB1, PPIB, PSMB1, STX16-NPEPL1, GHITM, PEG3, CHPF2,
UBA1, RPL34, RNF11, NDUFV3, KIF21A, GPCPD1, SLC9A6, EPHX2, ABHD2, ADGRG1, NNAT, FRMD4A, PRNP, GDAP1, MAP1A, RESP18, MYO1D, ABCG2A, FUS, SDC3, TUBB2B, GPRC5B, COX4I1, HSPB6, ACTR1A,
CTIF, ATP6V0C, NME1, ATP5F1A, CREG1, ANOS1-2, NDFIP1, SPP1, TSC22D1, VDAC3, CDIPT, PI4KA, FKBP1B, EPHA4, MAGED1, THRAP3, NICN1, AUH, COPG1, LMO3, CLIP3, AKT3, CMPK1, KIF1B, DGCR2,
MIEN1, SYNJ2BP, ZMYM3, CDH13, NPEPPS, ATP5MC2, NDUFB8, IARS1, LOC100158121-2, CHP1, NRIP3, ATP1B1, GAD2, SLC1A2, IAPP, MORF4L1, LAPTM4A, CCT3, RTL6, BSG, WLS, MAP1LC3B, GOT2, PTPRA, ABHD12,
TIMP2, HIF1A, ARL6IP1, CCDC6, COX7A2L, GLRA1, PCBP1, ERAL1, HTRA1, DYNLRB1, SOD1, VPS28, SEC61A2, SDHA, GPRASP3, SLC24A2, PIP5K1A, CKB, CBX5, DNAJC6, ABR, ATP5PB, PPIF, NEFH, TMEM178B,
CTNNA2, SCG2, PRPF8, ARRB2, BAG6, JCAD, ATP5F1B, SCAMP5, HNRNPL, DYNLL2, ssc-miR-150, CNTN1, DNAJA2, VSTM2A, LSAMP, CACHD1, TBCD, LY6G5B, LDHB, CRIM1, YPEL5, NEFM, SCML1, FTL, BCL7C,
PHYH, KCMF1, MAOA, ECE2, BEX1, PDE4D, ATP1A4, DAZAP2, LONRF3, VAPB, PEBP1, CSTB, CST3, TSC22D3, ATP6V1A, LIX1L, ZC3H13, I3LBH4_PIG, TSPAN3, LGI3, LIFR, SUCLG1, UBB, PFKP, ATP6V0D1,
GABRG1, UBR4, UNC5B, NSF, KIF5A, HSP90AA1, GBA1, GSC2, HGSNAT, EDNRB, SMYD5, SLC3A2, TNS3, DENND5A, SAP18, INPP5F, LARP1, PLPP3, CALY, MED28, NRCAM, PPARGC1A, ABAT, ACSL4, ATP6AP2,
USP22, HSP90AB1, ATP5IF1, MTCH1, TMEM141, FAM168A, AMOT, ATAT1, PGAM1, AP2M1, CLTC, RPSA, DPP10, ANKRD9, SLC25A44, FAM171A1, RNASE1, SLC22A17, PCSK1N, ATP6V1E1, ACTG1, PRUNE2, PAFAH1B2, SEMA6D, TCAF1,
TOMM22, ARPC1A, BMPR2, NISCH, PPP2R1A, MAP2K4, CAMK2G, VCP, IDH3A, LAMTOR5, KIF1A, VPS29, TPI1, OTUD5, GLUD1, BNIP3, LUZP1, USP32, ssc-miR-202-5p, VAMP2, PJA2, C20orf194, AGPAT3, SLC22A23, NACA,
PTPRS, DDX6, DDAH1, PPIA, ENPP4, AKAP11, NCAM1, MRPS10, COX5A, SPOCK2, HSPA5, TACC1, HSPA12A, ZFAND3, RAD23B, ZDHHC2, MLC1, ARNT2, PPP2CB, HSPD1, GATM, ADD1, CRKL, DZANK1, MFSD6,
ACO2, COX6A1, GANAB, NDUFV2, VDAC2, CCSER2, ITPA, RPL8, ST3GAL3, FHL1, SMAP2, RPS12, ROMO1, DIRAS3, APOE, THY1, RGS4, EDF1, TNC, SALL2, LOC100517166, B3GAT1, NCEH1, PRPH, RRAGA,
CLCN3, ARHGAP35, GNA12, UCHL1, PGRMC2, CLPTM1, NEFL, CBR4, FCGRT, VAMP1, ZAR1, TTBK1, SURF4, F1STV2_PIG, PRKCA, TP53INP1, RGS5, CKMT1A, TRAK1, EIF6, MYO10, MTSS2, TUSC3, LOC100518170, GDI2,
TXNDC15, TPPP, ENO1, TUBB, TMEM9B, AGPAT1, RCAN2, ARVCF, SNU13, EPB41L1, GOT1, ACSL3, NTRK2, INA, RPS4X, PDGFRA, ATP1A3, A0A5G2R693_PIG, DNAJB2, NMT1, ACTR2, STAU2, FH, PIP4P2, TMX4,
BSCL2, TSPAN7

Genes annotated directly: confidence 1, Array (1540):
PSMC1, ILK, ADGRA3, RPL12, PAK3, GNG10, RAB35, GLO1, LAMP1, F1RW79_PIG, AIFM1, MTHFSD, SYTL2, CD63, ATP5MF, GOLGA3, NDUFB2, NRARP, SSTR5, WDR11, RIMKLA, PSMD10, PIP4P1, BACH2, VPS11,
XK, TRUB2, TST, FCN2, MRPL19, BCKDK, FBXO6, ETFA, FOXE3, PUF60, C6orf89, LAMP5, CADM4, STK40, TMEM231, CDKN2B, A0A287B4H3_PIG, TAF13, MRPL45, ZMAT3, NTAN1, ASAP1, H2AZ1, AGPAT2, IGSF1,
ABCB9, ANKFY1, PEMT, ANXA6, CFL2, PIPOX, RGMA, TRIM8, ACP1, IRF3, AGO1, NPR2, SNX3, NSFL1C, SIPA1L1, AKR1B1, KCNJ16, MFAP3L, TKT, BBLN, ARL2, ERGIC1, LZTS1, SLC15A2, ABCF2,
ADGRL2, DNAJC7, ARL8B, RNF181, MAP7D2, SLC30A3, GAN, NDUFA3, GATC, SGK1, GRAMD4, NRSN1, SH3PXD2A, TMEM115, CDAN1, ETFB, CTF1, ADAR, C16orf58, TMEM229A, NR1H2, INPP5B, SPRYD3, PRICKLE2, TEX2,
ZNF689, FAM102A, ZNF362, ENO4, HYPK, TADA2B, VPS52, A0A287B6P1_PIG, SVIL, PPM1E, SEC23A, C1QTNF2, ARPC1B, LFNG, NEDD8, C2orf80, GALNS, PRKAG1, BMP2K, TM9SF2, EBAG9, OPRM1, RNF26, COX7A2, EXOSC6,
OGDHL, MAP1LC3A, ZDHHC18, USF1, PHACTR1, CFAP20, CYSRT1, P2RX5, COX7A1, FLVCR1, VPS4A, UBE3C, CLDN3, CIB2, SH3RF1, NXPE3, ZYX, DLK2, CSF2RB, HS6ST1, SBF1, CYB5A, A0A5G2R9S5_PIG, OTUD7A, CSK,
IDH3G, COX6B1, RALA, ME3, SMURF1, NBL1, POLR2G, LRRC47, RAP2C, PSD3, SEPTIN2, MFGE8, NPPC, SPATA18, NEURL4, MIR182, CD302, CHCHD3, TCFL5, LOC100624109-2, OPRK1, KCNMB1, PEX5, CUX2, TTC1,
SMYD2, FITM2, FAM120B, MED9, ZNF618, MINAR1, KALRN, GOLM1, PIGB, DNAJB11, PERM1, FAM8A1, SGSM2, CDC42EP3, PSMC2, FOXN4, CLMN, CD99L2, NABP1, FTH1, ROGDI, PCMT1, TTLL12, MAPK8IP3, EEF2,
RAMP2, UCP2, SPNS2, ACTR1B, HYI, UMPS, PPP6R1, ALDH5A1, HCCS, NCKIPSD, STK25, MRPL17, LAMTOR1, APBB1, ATP8B2, LGALS1, RFK, LOC100513346, AFDN, TSC22D2, MAPKAPK3, NDRG2, CDYL, AQP5, HIGD1A,
GYPC, TWF2, UNC50, PIANP, ATG7, VANGL2, AHCY, ERH, P2RY13, CCNK, ATRAID, VEGFA, SLC35B1, SEMA7A, AIFM3, SMOX, PPP1R15A, HES7, ssc-miR-30a-5p, HABP4, LOC100153598, TSPAN33, LOC100522130, UBALD2, TAF5L,
A0A287B5Q2_PIG, CMIP, CA2, GPR107, DISP1, PCBD1, RPE, MRPS24, MCM3AP, CHMP5, CHST15, TSPAN13, BAIAP3, RHEB, FAT3, GALNT2, LGI2, CISD3, HADHB, SLC9A1, CCDC60, IP6K1, KPNB1, SGCA, DCTN1,
LOC100521688, TMEM160, NUBP1, GSG1L, SLC19A1, HDDC3, FOLR2, TRADD, ACOX3, TAL1, ZGPAT, KCNQ4, NPEPL1, FMN2, RAB1A, TMEM100, FAM174B, VPS35, FGR, POU3F4, XKR4, ECHDC2, SLC25A38, TMEM167B, GFRA1,
NICOL1, LRRC27, ENTREP3, C1orf210, SIRT5, THAP4, ASB6, RASGEF1B, MERTK, MCF2, NUS1, ARMC9, PHEX, NECTIN1, NRBP1, PPTC7, COL18A1, CSRNP3, SLC10A3, EMC3, RCAN1, LYPD1, VWA5A, MRPS18A, TTL,
CDH2, RAP1GDS1, AUP1, RAP1GAP, MAP6, GSR, SBDS, NTNG1, NOP10, TFE3, DHX30, IFT122, RADIL, DNAJC18, CHST11, CHMP3, VAMP4, EIF4G1, TMEM192, BEND6, SAMD4B, MGST3, MYH14, CNOT1, SLC2A10,
MTCL3, AGAP1, DCT, FHOD3, UTS2, WDR4, ASAP3, CYB5R1, MRPL48, KIF3C, ZNF326, NIPAL3, TBX3, ECI2, UBE2H, CALB2, GRM7, C20orf27, CD55, A0A286ZS34_PIG, ZCCHC17, DYNLT3, CAMK2N1, TMEM259, PLCG1,
PACSIN2, AP3S2, CHST2, AIDA, CNOT11, SNX18, NDUFA10, DLD, ABTB3, CD4, CDH11, TPRG1L, RTCA, RACK1, COQ6, COL11A2, CD1D, RPL39, PHKA1, SUN2, NSG2, CDK2AP1, A0A5G2QBT0_PIG, CNDP1, KANSL3,
SLC6A4, ZNF106, FOXJ1, SYNGAP1, PFDN6, MAGI2, DDX24, NUMA1, HDAC11, PTN, TMEM33, ATP5F1E, LPIN3, NUCB1, FGF13, GORASP2, COG1, MRPS21, SARM1, GTF3C4, PANK4, SLC8B1, SMARCB1, UQCR10, PAPPA,
ANKRD6, RPA3, RGCC, RAN, GABARAPL2, TRAPPC2L, CCT5, KCTD9, PUS1, DFFA, ATPAF2, KLHL22, MMS19, FBXW11, RPL32, PWWP3B, CBL, SCAND1, CDK5RAP3, SEC14L2, TEX261, RBM8A, PCIF1, NOL4L, CORO1C,
COQ4, DDX54, CD58, RALY, SDK1, LOC110255204, ATXN7L3, LOC100522080, STUB1, GALR3, RPP21, RFLNA, SLC25A33, KNDC1, DESI1, NQO2, PNMA2, ESS2, MAST2, TBCB, KIAA0930, SLC50A1, SEC22C, CUTA, SIGIRR,
MEA1, ATCAY, NALF2, RHNO1, GYG1, SEC14L1, IQCE, P4HTM, CALCOCO1, RAMP1, HEXA, AVEN, GTF2IRD1, ZNF516, STAT5A, ARHGEF17, PPCS, PLPPR1, ATP6V1H, E2F4, ATP5MC3, TMED8, FXR2, TRAF3, UNC5D,
IGSF3, PODXL, C6orf62, PPP1R7, NAXE, MYRIP, RNASET2, KLHDC9, ATP5MK, FBH1, UFD1, ANKLE2, CDH6, NDUFB6, DSG1, ZNF706, VTN, MFN2, TMEM63B, NTN1, ADCYAP1, VASH1, ORAI2, MBNL3, ABCC5,
TFEB, DNALI1, CD83, ELOB, GBF1, TOMM40, CHN1, BCAP31, PARM1, CRB2, HSD11B1, SFXN5, PRKN, ARHGAP23, PLPP4, AK5, LOC100520992, CRACD, CCT8, HIGD2A, PRM1, PYURF, B4GALT1, CCDC39, CDIP1,
ALDH4A1, KLHL32, SYT13, LOC110258087, MTCP1, GID8, TRIAP1, RAB27B, TNFSF12, EBP, JCHAIN, SRP68, MRPL53, HSDL1, NUP214, MIR23B, GAS6, NRP1, SLC24A3, ARSL, UQCC2, ALDH3A2, MCAM, AP2A1, GPANK1,
MTMR14, GATA3, ACE, MIR370, BYSL, TBC1D19, ENHO, VAX1, LSM6, ECHDC1, SCFD2, GIT1, PATZ1, MRPS22, MROH1, CHORDC1, TRIM66, MOSPD3, SHISA9, PIK3R5, ZNF142, MIR7-2, SLC16A6, ECPAS, INHA,
PDE1B, ID4, NDUFS6, HMGB1, TRIM24, GGA1, RSL1D1, GSTM3, SSR1, FADS6, FAR2, ANKRD34C, NDUFB9, VHL, HTR2A, CNRIP1, ARPC3, K7GKB8_PIG, MTHFD1L, FIGN, POLR3K, SLC39A12, XPO6, COLGALT2, ASH2L,
FBXO39, DDX50, INPP5D, LOC100524873, ARHGAP6, PAPSS2, GPD2, DTD1, CPEB1, DCTN2, RPUSD3, LOC106504189, SLC25A11, EHD1, CDK14, NAGK, DMTN, GAP43, BCAT1, TIMM50, RIC3, LOC100513863, DIO2, NETO1, NUDC,
ABRAXAS2, CLIP2, CELSR1, PSMD1, UNC119, DYNLT1, PRXL2B, PTPN9, LOC110261043, MARK4, HEATR5B, ATP6V1F, RBSN, STON2, ABCG5, IFT22, DENND1B, MTMR4, FGD3, CCDC92, PCDH17, AARS1, ECE1, PRR13, MRPL3,
MTHFD1, DNAJA3, THAP11, PFAS, RASGEF1A, BOD1, PSMB7, PPP1R14A, LOC100156664, PSMB3, GALNT16, ATG9A, ABCA1, HM13, NPAS2, SNRPD2, PDK1, ANGEL1, NPAS3, MARCKS, RORB, TMEM151B, STARD7, ESYT1, PRMT2,
MED15, TMTC1, ZFHX4, FOXQ1, CYC1, REXO2, STARD3, UGDH, ssc-miR-199b-5p, NDUFB11, ZFYVE21, KLHDC2, BRINP2, SSBP4, PSMD8, SORCS2, LIMD1, EIF1, GNL3L, LRPPRC, PTOV1, RUNX3, HS6ST2, ALKBH5, EXOSC4,
PALS2, EMP3, SUPT6H, STX18, PDIA4, SMAP1, FJX1, DCTD, ZMYND10, NTAQ1, ARL15, TM2D3, RNF182, PANX2, ADAMTS13, SND1, EEF1B2, ASPNAT, FANK1, METTL9, LIMK1, ACADVL, LHPP, DNAJA1, PI4K2A,
MRPL14, F1RNZ2_PIG, TMEM25, STIP1, F1RJS7_PIG, MIR503, BAIAP2L2, TRMT2A, ARPC5L, ATP5MG, NDUFS1, DCX, CHRNB2, TYSND1, SDC4, ILKAP, UTRN, MON1A, IQSEC1, UBE2Z, TMCC2, TRDMT1, BAG4, IMMT, BABAM1,
C1QC, VPS72, RAB22A, ANPEP, TMEM203, HEXIM1, ZNF423, UBQLN4, RPP38, WDR25, LRP11, CNTNAP5, ZBP1, TMEM52, CCT7, EIF4EBP1, SLC35E2, MID1IP1, ST6GALNAC2, TUFM, MICALL1, PGLYRP1, SGTB, CA5B, ANAPC15,
LMTK2, LMTK1, ARMCX3, VPS35L, CAPN5, PIGC, ERLIN2, RERE, DNAJA4, HDAC4, TMCC3, EMC1, PGM2L1, S1PR3, ZDHHC15, TENM3, ADAP1, NME4, COQ9, AIF1, MEX3A, KCNB1, CCHCR1, LPIN1, CRBN,
TMEM191C, LOC100152536, CTRC, TMEM245, DMPK, ZNF511, ZER1, THRB, RNF144A, LAMTOR3, COMMD1, XYLT1, KDELR1, ITGA3, TRAPPC4, KCNE5, SRXN1, HADHA, COG8, SLC45A1, SCPEP1, EGFL8, HOXA4, LOC110255326, F10,
RASSF2, PSMC5, ATRNL1, LONP2, PSMC6, USP6NL, PRKD1, LRPAP1, FASTKD4, ENTREP1, CYB561, HEXD, HIF1AN, LIMS1, NGEF, MIMS2, KLF4, TSKU, CENPP, PRKAR1B, REEP1, DLAT, MAGI3, ZBTB22, EXTL3,
CSPG4, ITIH5, BCAN, FAM171A2, CYTH4, SLC18A2, NACC1, SLITRK2, XPO5, TSC2, DPEP1, ARHGAP32, JAM2, KCNC2, CTSB, TSLIG3A, TMEM181, TRAPPC2B, ADPGK, HSD17B10, DEF8, MIGA1, SHISAL1, ECHS1, HPCAL4,
KCNC4, ARHGEF6, ABCB8, TP53BP2, TUBB4A, MRPS2, DVL1, LRRN2, EMC10, ELMO2, FAM20B, SLC12A6, CACNG3, DERL1, DTX1, ITM2A, PMP2, ABCF1, SCRT1, ADO, FAM199X, ABHD4, POLR2H, SIDT2, FAM131C,
UGP2, PLXNB3, ZFYVE27, AKAP10, WDR43, POLR2A, RPP25L, OPA1, CIAO2B, CYB5R3, RELT, MGAT3, CNOT7, SLC66A2, HSPH1, EPHA5, DPYSL5, VWA1, MDGA2, CD37, CHRDL1, RNASEK, GNL1, TMEM151A, SFMBT2,
ZNF800, PHKA2, SGSH, SOX17, SERPINE2, NNT, F8A1, DHX35, PLEKHM3, FMR1, AP1B1, NXN, SUCLA2, DUSP18, TBC1D10A, ARPIN, TMEM222, PNCK, IFT172, ERFE, CLDN5, NHSL1, TLN2, SNX10, HIBADH,
ADGRB2, SLC25A29, CLPB, AMT, CAPRIN2, PSMA3, NAPG, LOC100512195, IL17RA, UGGT1, NAA10, NHS, DTNBP1, ENTPD4, SLC25A1, RPS9, GPAA1, PLPP2, MMP15, SYT2, ACP6, RNF114, ARMCX2, SPRED2, PRDX3,
MFNG, VARS2, NDUFAB1, SPG7, SS18L2, SLC1A1, PDCD5, CHI3L1, NDUFS2, LRCH4, BAALC, EIF3D, GUCA2B, PNPLA2, FLRT2, IVD, AKAP12, WIPI2, ACP2, NLRP12, SFRP1, ACSBG1, SKIC2, USP35, FIBIN,
PPP1R26, TRAPPC9, NT5DC2, HINT1, EIF3I, NCOA7, TMED3, FOXP3, COL2A1, ATG2B, CLCN5, MGAT5, CUL7, DAO, FZD4, MATN4, CDK20, MRRF, NPRL3, NIPSNAP3A, MAB21L2, MTOR, PARP1, HSPE1, CARD19,
SUSD3, CLPTM1L, MIR192, CZIB, FAM13A, NHERF2, RND3, A0A287AW63_PIG, GPER1, GLB1L, DOCK1, RPL24, CHCHD10, TMEM214, MCM2, LZTR1, SLC17A6, AK1, PALM2AKAP2, EYA2, CTSZ, RPP40, TOMM7, TEX264, NDUFA9,
ZMYM2, POLR2C, CBLN2, CRYBB3, ST6GAL2, APCDD1L, UBFD1, CYTH2, PBXIP1, ABCA3, REPS1, TXN2, RET, AHCYL1, ULK2, CTSA, LRRC41, NDUFB1, ARL10, CD276, AMFR, DNAH9, ZNF70, RBCK1, MRPS26,
SLC20A2, DOK1, CRAT, RTCB, ELAVL2, RTF2, ETS2, TMUB1, DUSP3, PRPS1, PCCB, FUOM, NRG3, PREP, LOC102167001, TRAP1, TXNL1, GRHPR, NXPH1, COG4, ROCK1, GLRX3, MRPS15, TMED4, ARHGAP39,
AP5Z1, ADGRE5, ANKRD44, DLST, NELFE, ZBTB16, ZDHHC22, IDH3B, FLT1, RAB40B, MPDU1, ssc-miR-769-3p, ITGA2B, RABGGTA, USP11, ZFYVE1, TNFRSF18, PPP2R5C, WBP1L, LOC100621521, SPI1, DCAKD, CRAMP1, YIPF1, ZFP64,
RBM18, FBXW5, BEX3, DSCAM, SCARA3, RANGAP1, JMJD8, RGL1, MBOAT7, TAPBPL, NFS1, FCHSD2, PCDH7, WDR6, WASHC1, ADAMTS10, HNRNPH3, USP5, MIR195, SIAE, PREX1, GNB2, MIA3, UBE2D4, PSMD3,
AIFM2, RAB31, CCDC127, CCDC149, EHMT2, NDUFB5, PTPRG, KATNIP, TCTN1, KCTD17, ADGRF5, CYP21A1, PMEPA1, DCTN3, HOXA2, RFC2, PPP6R3, CDC42BPB, LRSAM1, WDR20, OAT, KRAS, PLBD2, OCIAD2, DELE1,
CRTAC1, IGFBP2, PDXK, MTARC1, SAR1A, PGD, RNF135, ROBO1, SULF2, SPCS3, SLC30A1, TM6SF1, PCDH1, ZFHX3, TMEM229B, ITPK1, UBE2QL1, EVI5, PLPPR5, RASAL2, COPS9, MRPL49, SLC43A2, SDF4, CLCF1,
RAB11FIP4, PPP1R3C, RILPL1, SLC32A1, VPS33A, CYGB, RNF41, RRAGC, CLCN6, NCOR2, ITGB2, NDUFB4, ACOT13, LMO4-2, WARS1, PGM1, EIF1B, NOM1, EGFL7, CMAS, MYH1, ORMDL3, MRPL20, CBLN4, GLRX5,
ARL2BP, MGRN1, BCL9L, GPR176, SMOC1, TG, ATP6V1D, RAB11FIP5, CUL4B, LRRC8A, SLC25A43, PNOC, SOD2, DGKQ, RAB3GAP1, GPC1, RER1, SORCS1, SYN1, C6H19orf33, TANC2, GPR17, LEF1, AAMP, MTARC2,
ATG12, TMEM248, PGS1, MPI, SST, DNAL1, P2RY14, CFAP65, RPS7, LSM2, SLC39A7, SLC4A3, TBC1D13, RPL35, GPAM, C1QTNF1, ENTPD6, ATG13, JADE2, HCFC1R1, UQCRFS1, RNF157, NRSN2, TMEM8B, GAK,
CHCHD2, RCC2, PGP, TTC39A, GP1BB, OPTN, HDAC7, PEPD, TRAF1, ZFP1, CAB39, RPS2, CACNG8, ANKRD11, EPB41L3, COPS7A, KCNJ10, TRMT10A, PITRM1, FNBP1L, ZFAND2B, FAM53B, GALT, CEP104, TNK2,
CAVIN3, AHNAK2, SLIRP, HAX1, CLUH, FBXL19, DNAJC27, HIPK4, MRPL43, MIR1343, HS2ST1, PKD2, A0A287ATV8_PIG, RGL2, WDR13, HDAC5, GCN1, TMEM35A, SPNS1, A0A5G2RBJ3_PIG, SLC9A7, NDUFA8, UFC1, TRERF1, UBE2A,
TVP23C, IPO13, LRRC20, CEP20, SFXN4, MFSD11, GABRA3, CNTNAP1, SLC7A10, ABHD5, EML2, ACOT7, SYNGR3, CCDC71L, HOXB3, TAF15, DPCD, AGAP3, SLC5A7, COMT, ADAM23, GLYCTK, STRN4, PPM1L, AMDHD2,
JPT1, SEMA6A, NCBP2, NIT1, C1QL4, SRSF9, RABAC1, HYOU1, TTYH1, RING1, ISG15, ANO4, APOA1, MCOLN2, SLA-11, PABPC4, ZFP92, SSH3, PITPNA, PES1, MANF, SRD5A1, GTF3C5, DPY19L3, GRID1,
GTF2B, KCNA3, ORAI3, LIPE, BLOC1S1, PFDN2, MIF, ERI3, SNORC, OBSL1, AZIN2, CHMP4B, TMA7, NOP53, ALKBH6, JAG2, GRB2, ARHGAP36, EXOC7, ANAPC13, KCNN3, ZNF385A, KAT2A, RPL14, ZKSCAN1,
TANGO2, RIT1, GPRASP1, IL17D, FOXB1, GRP, ARHGEF26, BANP, VAC14, RETREG1, RNF7, GGNBP2, CYP46A1, DACT2, IRAK1, TMEM176B, MIR342, MIR212, TTC9C, RIMKLB, MORN4, GRIK3, MMD2, LOC100523244, TEAD4,
IARS2, STK36, NFKBIL1, QPRT, GCLM, KANK4, NOTCH4, KARS1, HMOX1, PRMT1, ETNPPL, ELFN2, MAP7D1, TADA1, XPO7, PLXNA4, SNRPA, RNPEPL1, AGO2, SLCO2B1, TTLL10, SEM1, SRPRB, ACTN1, COPS8,
CDK10, RAB3B, ANTKMT, BABAM2, WDTC1, HS1BP3, GRN, CAPN15, OGDH, VSIR, TXNRD1, CSRP2, PFKL, TMEM65, DNER, COPS5, NCBP3, SNF8, ANKRD16, CEP43, DENND1A, TTPAL, TCF25, PDYN, CPNE1,
STK24, G6PC3, ABLIM2, PCDH19, HECA, POLR1E, MRPL35, ATP2B4, NAGA, SCRG1, MRPS31, TSFM, TM2D2, MTR, RPS5, ST6GAL1, NOL3, CYP3A22, MPC2, RNF123, TOMM34, ANKH, SGPP2, FRAS1, SEC11C,
ATP13A4, GUCY1A1, KCTD5, RPL10A, GTPBP4, PDAP1, CASTOR1, CHGA, RAB6A, GSK3A, COX5B, MEGF8, DHX16, FAM120A, RETSAT

Genes annotated directly: confidence 3, Array (26):
- ACTB (actin beta)
- AGT (angiotensinogen)
- APP (amyloid beta precursor protein)
- ATP1B2 (ATPase Na+/K+ transporting subunit beta 2)
- ATP5MC1 (ATP synthase membrane subunit c locus 1)
- CALCR (calcitonin receptor)
- COX2 (cytochrome c oxidase subunit II)
- CPE (carboxypeptidase E)
- DPYSL2 (dihydropyrimidinase like 2)
- GAPDH (glyceraldehyde-3-phosphate dehydrogenase)
- GJA1 (gap junction protein alpha 1)
- GNAS (GNAS complex locus)
- GPI (glucose-6-phosphate isomerase)
- MAP1B (microtubule associated protein 1B)
- MAP2 (microtubule associated protein 2)
- MDH2 (malate dehydrogenase 2)
- ND3 (NADH dehydrogenase subunit 3)
- NFASC (neurofascin)
- PFN2 (profilin 2)
- PHYHIPL (phytanoyl-CoA 2-hydroxylase interacting protein like)
- RHBDD2 (rhomboid domain containing 2)
- SDHB (succinate dehydrogenase complex iron sulfur subunit B)
- ssc-miR-10a-5p
- TMEM255A (transmembrane protein 255A)
- TMSB4X (thymosin beta 4 X-linked)
- TUBA4A (tubulin alpha 4a)
